GO term: oleoyl-CoA ligase activity
Species: Rattus norvegicus
Database: Gene Ontology annotations
Description: Catalysis of the reaction: ATP + oleic acid + CoA = AMP + diphosphate + oleoyl-CoA.
Identifier: GO:0090434
Synonyms: oleoyl-CoA synthetase activity
Parent terms: is a long-chain fatty acid-CoA ligase activity
Aspect: molecular function
Evidence codes: IBA biological aspect of ancestor; IEA electronic annotation; IMP mutant phenotype; ISO sequence orthology; ISS sequence or structural similarity

Genes annotated directly (4):
- Acsl1 (acyl-CoA synthetase long-chain family member 1): enables, IMP (part of adipocyte) PMID:23024797
- Acsl5 (acyl-CoA synthetase long-chain family member 5): enables, ISS; ISO
- Slc27a4 (solute carrier family 27 member 4): enables, IBA; IEA; ISO
- Slc27a1 (solute carrier family 27 member 1): enables, IBA; ISO
